proximal renal tubular acidosis-ocular anomaly syndrome
Saccharomyces cerevisiae S288C, Alliance of Genome Resources disease annotations

A renal tubular acidosis characterized by a decreased renal HCO3- threshold that has material basis in homozygous mutation in the SLC4A4 gene on chromosome 4q13.

Identifier: DOID:0061195
Synonyms: autosomal recessive proximal renal tubular acidosis with ocular abnormalities and impaired intellectual development; proximal renal tubular acidosis with ocular abnormalities and impaired intellectual development; proximal renal tubular acidosis with ocular abnormalities and mental retardation; proximal RTA, autosomal recessive; PRTAO; SLC4A4-related condition
Parent terms: is a autosomal recessive disease; is a proximal renal tubular acidosis; is a intellectual disability; is a glaucoma
Evidence codes: IEA electronic annotation

Associated genes (1):
- BOR1 (Bor1p): implicated via orthology, IEA based on SLC4A4 (Hsa)
